Organism: Mus musculus
Source: miEAA, GO Annotations indirect mature

microRNAs (67):
- mmu-let-7c-5p
- mmu-miR-105
- mmu-miR-1187
- mmu-miR-1192
- mmu-miR-122-5p
- mmu-miR-125b-5p
- mmu-miR-142a-5p
- mmu-miR-155-5p
- mmu-miR-17-5p
- mmu-miR-182-5p
- mmu-miR-185-5p
- mmu-miR-1894-3p
- mmu-miR-1933-3p
- mmu-miR-1943-5p
- mmu-miR-1958
- mmu-miR-1970
- mmu-miR-200c-3p
- mmu-miR-20a-5p
- mmu-miR-223-3p
- mmu-miR-24-3p
- mmu-miR-29a-3p
- mmu-miR-29b-3p
- mmu-miR-29c-3p
- mmu-miR-3062-5p
- mmu-miR-3074-2-3p
- mmu-miR-30e-5p
- mmu-miR-324-3p
- mmu-miR-329-3p
- mmu-miR-340-5p
- mmu-miR-344d-3p
- mmu-miR-344e-3p
- mmu-miR-3473a
- mmu-miR-34a-5p
- mmu-miR-362-3p
- mmu-miR-369-3p
- mmu-miR-374b-5p
- mmu-miR-377-3p
- mmu-miR-410-3p
- mmu-miR-431-5p
- mmu-miR-449a-5p
- mmu-miR-451a
- mmu-miR-466a-5p
- mmu-miR-466d-5p
- mmu-miR-466e-5p
- mmu-miR-466f-3p
- mmu-miR-466i-3p
- mmu-miR-466i-5p
- mmu-miR-466k
- mmu-miR-466l-3p
- mmu-miR-466l-5p
- mmu-miR-466m-3p
- mmu-miR-466o-3p
- mmu-miR-466p-5p
- mmu-miR-495-3p
- mmu-miR-5101
- mmu-miR-539-5p
- mmu-miR-599
- mmu-miR-669e-5p
- mmu-miR-669f-3p
- mmu-miR-677-5p
- mmu-miR-690
- mmu-miR-695
- mmu-miR-706
- mmu-miR-709
- mmu-miR-741-3p
- mmu-miR-882
- mmu-miR-96-5p

microRNA set: middle ear morphogenesis (GO:0042474)
